GO term: regulation of systemic arterial blood pressure by atrial natriuretic peptide
Species: Mus musculus
Database: Gene Ontology annotations
Description: The regulation of blood pressure mediated by the signaling molecule atrial natriuretic peptide.
Identifier: GO:0003050
Synonyms: blood pressure regulation by atrial natriuretic peptide
Parent terms: is a regulation of systemic arterial blood pressure by hormone
Aspect: biological process
Evidence codes: IEA electronic annotation; IMP mutant phenotype; ISO sequence orthology

Genes annotated directly (2):
- Rasl10b (RAS-like, family 10, member B): involved in, IMP PMID:17984325
- Corin (corin, serine peptidase): involved in, IMP PMID:15637153; IMP PMID:22437503; IEA; ISO
